# Saturnine Tremor

Organism: Homo sapiens
Source: Enrichr library DisGeNET
Set type: genes associated with a disease
Resource: https://www.disgenet.org

Genes (9):
ACHE CYP2D6 ATP7A HTR1A TRH ADRB2 ADORA2A SCN8A CHRM4
